sulfur amino acid metabolic process (GO:0000096)
Drosophila melanogaster, FlyEnrichr library GO Biological Process GeneRIF

Set type: genes linked to the term through PubMed papers that mention both

Genes (14):
- Eip75B (Ecdysone-induced protein 75B)
- Ero1L (Endoplasmic reticulum oxidoreductin-1-like)
- Fer1HCH (Ferritin 1 heavy chain homologue)
- GILT1 (Gamma-interferon-inducible lysosomal thiol reductase 1)
- GILT2 (Gamma-interferon-inducible lysosomal thiol reductase 2)
- GILT3 (Gamma-interferon-inducible lysosomal thiol reductase 3)
- IscU (Iron-sulfur cluster assembly enzyme)
- MAPk-Ak2 (MAP kinase activated protein-kinase-2)
- mfrn (mitoferrin)
- MTF-1 (Metal response element-binding Transcription Factor-1)
- N (Notch)
- RFeSP (Rieske iron-sulfur protein)
- Ufm1 (Ubiquitin-fold modifier 1)
- Urm1 (Ubiquitin-related modifier 1)
